Disease: anterior segment dysgenesis 2
Species: Homo sapiens
Database: Rat Genome Database disease ontology annotations
Description: An anterior segment dysgenesis that has material basis in homozygous, compound heterozygous, or heterozygous mutation in the FOXE3 gene on chromosome 1p33.
Identifier: DOID:0080607
Synonyms: ASGD2; congenital absence of lens; congenital aphakia; congenital primary aphakia; CPA; CPAK
Parent terms: is a autosomal recessive disease; is a anterior segment dysgenesis; is a Aphakia
Evidence codes: EXP inferred from experiment; IAGP association of genotype and phenotype; ISS sequence or structural similarity

Genes annotated directly (2):
- FOXE3 (forkhead box E3): IAGP from OMIM; EXP from CTD; ISS from MouseDO
- PTCH1 (patched 1): IAGP from ClinVar PMID:25637381
